Organism: Homo sapiens
Source: ChEA3 tissue library, pancreas
Content: genes co-expressed with the factor in samples of this tissue

Co-expressed genes (300):
HMMR, NEK2, NUF2, PHLDA1, TTK, DLGAP5, UBE2E3, THOC3, NR2F1, CCNA2, MND1, CKAP2, SGO2, BUB1, SIX1, HOXB8, DEPDC1, MAD2L1, RP11-80H5.5, C9orf40, ARL6IP6, RAD51AP1, FBXO5, PARPBP, KIF18A,
NUSAP1, CCT4, NDC80, RANBP1, DTL, PBK, INTS13, ACOT7, MRPS6, CDCA7, CDK1, ERCC6L, SPACDR, PLK4, MSH2, SMS, NCAPG, DCUN1D5, BCL2L12, SHCBP1, KPNA2, KNSTRN, WT1, DLX1, GPSM2,
CDCA2, GINS4, TFAP2A, HJURP, RAD54B, KIF11, TMEM237, NRROS, DUXAP8, RP11-329A14.1, KIF14, VIM, LGALS1, CKAP2L, RUMY3, HASPIN, DONSON, KIF20B, NDC1, MIS18A, RP11-78H18.2, TOP2A, RUMY1, SEMA6B, MELK,
EME1, APOBEC3B, AURKA, NPM1, CCNB2, RUMY4, ANLN, MRPL12, GLO1, MRPL39, BIRC5, CENPI, TSEN34, SPDL1, PIMREG, PRPS2, CASTOR1, CDC25C, CENPA, LARP6, C5orf34, BOD1, HOXB7, CEP57L1, PTTG1,
SIX4, MRPL30, KIF2C, CENPH, WDHD1, RP11-77K12.1, BUB1B, NKX2-5, LIN9, WDR12, FSD1, TYMS, PPIA, TMPO, CHEK1, HOXC5, GINS1, NME2, NOC3L, PRRX2, SLC5A3, NHLRC4, SLX9, C18orf54, BRIX1,
CYB5B, ARHGAP11A, CHEK2, MTFR2, DKKL1, ZNF887P, WDR75, FAM86JP, DHFR, RBBP7, UBE2C, MCM10, ECT2, MCM6, CCNB1, RFC3, GAS1, MRPL4, KLHL4, GBX2, YBX1, DBF4, LMNB2, IGF2BP2, PTMS,
LYPLA1, NSMCE4A, EMP3, CCDC74A, FAM216A, RP11-382N13.3, HPRT1, CCNHP1, ELAVL1, AIFM1, DDX50P2, LBX2, MCM7, TRIP13, CCDC77, CENPN, DSCC1, AUNIP, RUVBL1, RPL7P30, YARS2, EIF3M, CTXN1, KIF23, CBX3,
HSPA8P1, CEP55, PAICS, BTF3, SEMA3A, KIF4A, G2E3, RDM1, NCAPH, CTD-2554C21.1, SERBP1, PMS2P10, ADORA2B, GNRH1, PCNA, TESMIN, C1QBP, SUV39H2, NUDT1, CIP2A, CDK7, ADSS2, RP3-382I10.7, CSE1L, BUB3,
DSN1, RP11-83M16.3, APOBEC3C, TBCA, AP3S1, SASS6, ASPM, BZW2, PRRT4, PSRC1, RSU1P1, CKS1B, KIF20A, OLA1, GPS2P1, RACGAP1, GCSHP5, PHF6, SLC25A5, JPT1, SKA1, DCAF8L2, LMNB1, ANP32E, STOML2,
SRSF7, PHB1, NAP1L1P3, TAF5, STMN1, KREMEN2, CH17-264B6.4, CENPK, UHRF1, RFC4, EIF2S2, TUFM, AC104843.3, GGH, CENPW, GLRX3, RAET1K, SFRP1, SHC3, SNRPEP4, RRM2, UBE2T, MALSU1, MRPL19, CDC20P1,
RPL17P22, SPAG5, GGCT, SMC2, LRRC40, TIMCC, CDCA8, RP11-819M15.2, HOXD1, LKAAEAR1, RPF2, SMC4, FBXW9, RHNO1, EXO1, MRPL15, RPL35P5, TDGP1, AP1S1, ORC5, RPP40, GART, AURKB, CPSF4, HAUS1,
SAE1, PLPPR3, CTD-2516K3.3, OIP5, CARM1, PMCH, MRPS30, USP39, LYAR, TPX2, RUMY2, PHB2, ITGB1BP1, SDHAF3, MLF2, RNASEH2A, CACYBP, ZWILCH, ARMC10P1, KIF22, CLPP, ATIC, ATP5MF, HMGB2, CCT8

Transcription factor: HOXB2 (homeobox B2)
